Organism: Caenorhabditis elegans
Source: WormEnrichr library GO Biological Process 2018
Set type: genes annotated to a Gene Ontology biological process

Genes (27):
act-1, ceh-22, ceh-51, eff-1, egl-15, emb-9, glp-1, gon-1, let-60, mec-8, mlc-1, oma-1, pha-2, pop-1, ptp-2, sem-5, smu-1, smu-2, soc-2, tbx-2, tbx-35, ubc-9, unc-105, unc-112, unc-52,
unc-97, wrm-1

Set: muscle organ development (GO:0007517)
